Organism: Danio rerio
Source: FishEnrichr library GO Biological Process GeneRIF Predicted zscore
Set type: genes predicted for the term from their co-expression with genes already linked to it

Genes (67):
- ahi1 (Abelson helper integration site 1)
- amh (anti-Mullerian hormone)
- atf6 (activating transcription factor 6)
- atp2b1a (ATPase plasma membrane Ca2+ transporting 1a)
- ccnd1 (cyclin D1)
- cdk1 (cyclin dependent kinase 1)
- cdkl1 (cyclin dependent kinase like 1 (CDC2 related kinase))
- cdkn1bb (cyclin dependent kinase inhibitor 1Bb)
- cdkn1ca (cyclin dependent kinase inhibitor 1Ca)
- cenpw (centromere protein W)
- cep72 (centrosomal protein 72)
- cetn4 (centrin 4)
- cfap298 (cilia and flagella associated protein 298)
- cfap53 (cilia and flagella associated protein 53)
- daw1 (dynein assembly factor with WD repeats 1)
- dla (deltaA)
- dmrt1 (doublesex and mab-3 related transcription factor 1)
- dnaaf11 (dynein axonemal assembly factor 11)
- dnaaf4 (dynein axonemal assembly factor 4)
- dpy30 (dpy-30 histone methyltransferase complex regulatory subunit)
- drc4 (dynein regulatory complex subunit 4)
- dzip1l (DAZ interacting zinc finger protein 1 like)
- elavl2 (ELAV like RNA binding protein 2)
- elocb (elongin C paralog b)
- elovl4b (ELOVL fatty acid elongase 4b)
- fam49a
- fbxo5 (F-box protein 5)
- foxj1a (forkhead box J1a)
- fscn2b (fascin actin-bundling protein 2, retinal b)
- gar1 (GAR1 ribonucleoprotein)
- gemin2 (gem nuclear organelle associated protein 2)
- get1 (guided entry of tail-anchored proteins factor 1)
- gsdf (gonadal somatic cell derived factor)
- hdac1 (histone deacetylase 1)
- her8a (hairy-related 8a)
- ift38 (intraflagellar transport 38)
- ift54 (intraflagellar transport 54)
- ift56 (intraflagellar transport 56)
- kdm7aa (lysine demethylase 7A a)
- kif17 (kinesin family member 17)
- lef1 (lymphoid enhancer binding factor 1)
- map9 (microtubule-associated protein 9)
- mespaa (mesoderm posterior aa)
- musk (muscle, skeletal, receptor tyrosine kinase)
- myod1 (myogenic differentiation 1)
- nkx6-2 (NK6 homeobox 2)
- nqo1 (NAD(P)H dehydrogenase, quinone 1)
- nusap1 (nucleolar and spindle associated protein 1)
- olig4 (oligodendrocyte transcription factor 4)
- pax6b (paired box 6b)
- pbx4 (pre-B-cell leukemia transcription factor 4)
- piwil2 (piwi-like RNA-mediated gene silencing 2)
- ppp3ca (protein phosphatase 3, catalytic subunit, alpha isozyme)
- psenen (presenilin enhancer, gamma-secretase subunit)
- psmd10 (proteasome 26S subunit, non-ATPase 10)
- ptmab (prothymosin alpha b)
- rab1ab (RAB1A, member RAS oncogene family b)
- ranbp9 (RAN binding protein 9)
- ruvbl1 (RuvB-like AAA ATPase 1)
- ruvbl2 (RuvB-like AAA ATPase 2)
- scn1ba (sodium channel, voltage-gated, type I, beta a)
- six1b (SIX homeobox 1b)
- snw1 (SNW domain containing 1)
- sox11a (SRY-box transcription factor 11a)
- srgap2 (SLIT-ROBO Rho GTPase activating protein 2)
- sycp1 (synaptonemal complex protein 1)
- ttll3 (tubulin tyrosine ligase-like family, member 3)

Gene set: regulation of protein ADP-ribosylation (GO:0010835)
